Organism: Mus musculus
Source: Mouse Genome Informatics, Mammalian Phenotype annotations of single-gene genotypes

Genes whose perturbation gives this phenotype (6):
- Lhx4 (LIM homeobox protein 4): Lhx4<tm1Ssp>/Lhx4<tm1Ssp> PMID:7913017
- Sod2 (superoxide dismutase 2, mitochondrial): Sod2<tm1Cje>/Sod2<tm1Cje> PMID:11677043
- Tnfrsf1b (tumor necrosis factor receptor superfamily, member 1b): Tnfrsf1b<tm1Imx>/Tnfrsf1b<tm1Imx> PMID:17435079
- Ednrb (endothelin receptor type B): Ednrb<tm1Ywa>/Ednrb<s> PMID:10626068
- Col1a1 (collagen, type I, alpha 1): Col1a1<Aga2>/Col1a1<+> PMID:22589248
- Edn1 (endothelin 1): Edn1<tm1Utj>/Edn1<+> PMID:10626068

Further genes annotated to more specific terms (2):
- Muc5b (mucin 5, subtype B, tracheobronchial)
- Wfdc2 (WAP four-disulfide core domain 2)

Phenotype: abnormal blood gas level
anomaly in the amount of oxygen and carbon dioxide in the blood
Identifier: MP:0002329
Parent terms: is a abnormal gas homeostasis; is a abnormal blood homeostasis
Child terms with annotated genes: hypoxemia (1); abnormal blood oxygen saturation level (1)
